Organism: Homo sapiens
Source: Enrichr library DisGeNET
Set type: genes associated with a disease
Resource: https://www.disgenet.org

Genes (51):
- ABCA1 (ATP binding cassette subfamily A member 1)
- ACE (angiotensin I converting enzyme)
- ADAMTS4 (ADAM metallopeptidase with thrombospondin type 1 motif 4)
- ADCY2 (adenylate cyclase 2)
- ADIPQTL3 (Circulating adiponectin QTL on chromosome 14)
- AGTR1 (angiotensin II receptor type 1)
- APOE (apolipoprotein E)
- ATM (ATM serine/threonine kinase)
- CAD (carbamoyl-phosphate synthetase 2, aspartate transcarbamylase, and dihydroorotase)
- CCR2 (C-C motif chemokine receptor 2)
- CETP (cholesteryl ester transfer protein)
- COL3A1 (collagen type III alpha 1 chain)
- CRP (C-reactive protein)
- CTSL (cathepsin L)
- CXCL16 (C-X-C motif chemokine ligand 16)
- CYBA (cytochrome b-245 alpha chain)
- ELN (elastin)
- F2 (coagulation factor II, thrombin)
- F5 (coagulation factor V)
- HP (haptoglobin)
- HRH2 (histamine receptor H2)
- ICAM1 (intercellular adhesion molecule 1)
- IGF1 (insulin like growth factor 1)
- IGF1R (insulin like growth factor 1 receptor)
- IL6 (interleukin 6)
- ITGAL (integrin subunit alpha L)
- ITGAV (integrin subunit alpha V)
- ITGB3 (integrin subunit beta 3)
- MDK (midkine)
- MIR214 (microRNA 214)
- MLXIPL (MLX interacting protein like)
- MMP3 (matrix metallopeptidase 3)
- MTHFR (methylenetetrahydrofolate reductase)
- MYH7 (myosin heavy chain 7)
- NOS3 (nitric oxide synthase 3)
- NPPA (natriuretic peptide A)
- OLR1 (oxidized low density lipoprotein receptor 1)
- PECAM1 (platelet and endothelial cell adhesion molecule 1)
- PHACTR1 (phosphatase and actin regulator 1)
- PLA2G1B (phospholipase A2 group IB)
- PLA2G2A (phospholipase A2 group IIA)
- PLA2G6 (phospholipase A2 group VI)
- PON1 (paraoxonase 1)
- PRKCE (protein kinase C epsilon)
- PSMA6 (proteasome 20S subunit alpha 6)
- REN (renin)
- SERPINE1 (serpin family E member 1)
- SFTPD (surfactant protein D)
- TLR4 (toll like receptor 4)
- TNNI1 (troponin I1, slow skeletal type)
- VEGFA (vascular endothelial growth factor A)

Set: Coronary Stenosis
